Organism: Macaca mulatta
Source: Gene Ontology annotations
Aspect: cellular component
Evidence codes: IEA electronic annotation

Genes annotated directly (2):
- BAZ1A (bromodomain adjacent to zinc finger domain 1A): part of, IEA
- SMARCA5 (SWI/SNF related, matrix associated, actin dependent regulator of chromatin, subfamily a, member 5): part of, IEA

GO term: ACF complex
An ISWI complex that contains an ATPase subunit of the ISWI family (SNF2H in mammals, Isw2 in S. cerevisiae), an ACF1 homolog, and generally no other subunits, though Xenopus is an exception with a third non-conserved subunit. ACF plays roles in regulation of RNA polymerase II transcription and in DNA replication and repair.
Identifier: GO:0016590
Synonyms: ATP-utilizing chromatin assembly and remodeling factor complex
Parent terms: is a ISWI-type complex
